MAP4K1 (mitogen-activated protein kinase kinase kinase kinase 1)
Homo sapiens, KEA3, ARCHS4.coexp library

Content: genes co-expressed with the kinase across public RNA-seq samples

Co-expressed genes (300):
ABCA7 ABCD1P5 ABTB1 ACAP1 ADAM8 ADCY7 ADGRE5 AKNA ALOX5 ANKRD13D AP1G2 APBB1IP ARHGAP15 ARHGAP25 ARHGAP30 ARHGAP4 ARHGAP45 ARHGAP9 ARHGDIB ARHGEF1 ARPC2 ARRB2 ATG16L2 ATP2A3 B2M
BCL2 BLK BTG1 BTK BTN3A1 CARD11 CARD8 CARMIL2 CASP8 CBX3P9 CCDC69 CCDC88B CCDC88C CCND3 CD19 CD22 CD247 CD27 CD28 CD37 CD3D CD3E CD4 CD48 CD5
CD52 CD53 CD6 CD7 CD70 CD74 CD79A CD79B CFP CIITA CLEC17A CLEC2D CORO1A CORO7 CSK CXCR4 CXCR5 CYBA CYTH1 CYTH4 CYTIP DEF6 DENND1C DENND2D DOCK2
DOCK8 DOK3 DPEP2 DTX1 EFHD2 EML3 ENTPD1 ETS1 EVI2B EVL FAM78A FCER2 FCHO1 FCMR FCRLA FERMT3 FGD2 FGD3 FGR FLI1 FLT3LG FMNL1 FNBP1 GCSAM GIMAP1-GIMAP5
GMFG GMIP GPR15 GPSM3 GRAP GRK2 GRK6 GSDMD GSTK1 GVINP1 GZMM HCLS1 HCST HDAC10 HLA-A HLA-B HLA-C HLA-DMB HLA-DOA HLA-DOB HLA-DPA1 HLA-DPB1 HLA-DQB1 HLA-DRB1 HLA-E
HLA-H HSH2D HVCN1 ICAM3 IGHM IKZF1 IL10RA IL12RB1 IL16 IL21R IL27RA IL2RB IL2RG IL32 IL4R INPP5D IRAG2 IRF1 IRF3 IRF5 IRF9 ITGA4 ITGAL ITGB2 ITK
JAK3 KCNAB2 KLF13 KLF2 LAPTM5 LAT LAT2 LCK LCP1 LCP2 LGALS9 LIMD2 LIME1 LPXN LRCH4 LSP1 LY75 LY9 MAP3K14 MAP4K2 MEF2B MFNG MKNK2 MOB3A MS4A1
MYO1F MYO1G NBEAL2 NCF1 NCF1B NCF1C NCF4 NIBAN3 NKG7 NLRC3 NLRC5 NLRP1 NOP53 NRROS NUP210 P2RX5 P2RY10 P2RY8 PACS1 PARP10 PARVG PAX5 PBXIP1 PCED1B PIK3CD
PIK3CG PIK3R6 PIM2 PLCB2 PPP1R16B PPP1R18 PRKD2 PSD4 PSMB10 PSMB8 PSMB9 PSME1 PSTPIP1 PTK2B PTPN6 PTPN7 PTPRC PTPRCAP R3HDM4 RAC2 RASAL3 RASGRP2 RASGRP4 RASSF5 RBM38
RCSD1 RFTN1 RGS14 RGS19 RHOG RHOH RIN3 RIPOR2 RNF166 RPS6KA1 RRM2P2 S1PR4 SAP25 SASH3 SELL SELPLG SEMA4D SEPTIN1 SEPTIN6 SERPINA9 SH3BP1 SH3KBP1 SHKBP1 SIGIRR SIPA1
SIT1 SLAMF6 SLC12A9 SMAP2 SNX20 SP110 SP140 SPIB SPN STAT5B STAT6 STK10 STK4 SUN2 SUSD3 SYK SYTL1 TAGAP TAP1 TBC1D10C TBC1D27P TCF7 TCIRG1 TESPA1 TFEB
TGFB1 THEMIS2 TMC6 TMC8 TNFRSF13B TNFRSF14 TNFRSF17 TNFRSF1B TNFRSF8 TRABD TRAC TRAF3IP3 TRBC2 TRIM22 TSPAN32 TXNIP TYK2 UBA7 UCP2 UNC13D WAS WDFY4 WIPF1 ZAP70 ZBTB32
